Organism: Drosophila melanogaster
Source: Gene Ontology annotations
Aspect: biological process
Evidence codes: IBA biological aspect of ancestor; IEA electronic annotation; ISS sequence or structural similarity; TAS traceable author statement

Genes annotated directly (9):
- Fen1 (Flap endonuclease 1): involved in, IBA
- mei-9 (meiotic 9): involved in, TAS PMID:10908583
- Rad51D (Rad51 recombinase D): involved in, ISS PMID:10908583
- spn-A (spindle A): involved in, ISS PMID:10908583
- spn-B (spindle B): involved in, ISS PMID:10908583
- Top3alpha (Topoisomerase 3alpha): involved in, IBA
- Top3beta (Topoisomerase 3beta): involved in, IBA
- tos (tosca): involved in, ISS; IBA
- Xrcc2 (X-ray repair cross complementing 2): involved in, ISS PMID:10908583

Genes annotated directly: involved in, IEA (19):
Ercc1 DNAlig1 RPA3 Rtel1 Exd2 RPA2 RecQ5 CG3448 slx1 Brca2 Pif1 DNAlig4 Nse4 Blm RecQ4 mus81 RPA1 DNAlig3 Ku80

Further genes annotated to more specific terms (73):
- c(2)M (crossover suppressor on 2 of Manheim)
- c(3)G (crossover suppressor on 3 of Gowen)
- Caf1-180 (Chromatin assembly factor 1, p180 subunit)
- Cdc45 (Cell division cycle 45)
- cerv (cervantes)
- CG11597 (uncharacterized protein)
- CG14803 (uncharacterized protein)
- CG42299 (uncharacterized protein)
- CG42300 (uncharacterized protein)
- CG42391 (uncharacterized protein)
- CG44085 (uncharacterized protein)
- CG5181 (uncharacterized protein)
- CG7457 (uncharacterized protein)
- CG8679 (uncharacterized protein)
- CG9062 (uncharacterized protein)
- corolla (corolla)
- CtIP (CTBP-interacting protein)
- dpa (disc proliferation abnormal)
- Fancd2 (Fancd2)
- Fancm (Fanconi anemia group M helicase)
- Gen (XPG-like endonuclease)
- hdm (hold'em)
- Hus1-like (Hus1-like)
- Klp3A (Kinesin-like protein at 3A)
- MAGE (MAGE)
- Marcal1 (Marcal1)
- Mcm2 (Minichromosome maintenance 2)
- Mcm3 (Minichromosome maintenance 3)
- Mcm5 (Minichromosome maintenance 5)
- Mcm6 (Minichromosome maintenance 6)
- Mcm7 (Minichromosome maintenance 7)
- mei-217 (meiotic 217)
- mei-218 (meiotic 218)
- mei-38 (meiotic 38)
- mei-41 (meiotic 41)
- mei-P22 (meiotic P22)
- mei-W68 (meiotic W68)
- mre11
- mus201 (mutagen-sensitive 201)
- mus301 (mutagen-sensitive 301)
- mus304 (mutagen-sensitive 304)
- mus312 (mutagen-sensitive 312)
- narya (narya)
- Nbr (Nibbler)
- nbs (nbs)
- nenya (nenya)
- Nipped-B (Nipped-B)
- Nse1 (Non-SMC element 1)
- okr (okra)
- p53 (p53)
- pch2 (pachytene checkpoint 2)
- PolD3 (DNA polymerase delta subunit 3)
- PolZ1 (DNA polymerase zeta subunit 1)
- Pp4-19C (Protein phosphatase 19C)
- Psf2 (Partner of Sld Five 2)
- qjt (quijote)
- rad50 (rad50)
- rec (recombination-defective)
- Rev1 (DNA polymerase Rev1)
- Sem1 (Suppressor of exocyst mutations 1)
- Sld5 (Sld5)
- SMC5 (Structural maintenance of chromosomes 5)
- SMC6 (Structural maintenance of chromosomes 6)
- spel1 (spellchecker1)
- spn-D (spindle D)
- Sptz (Spastizin)
- Tip60 (Tat interactive protein 60kDa)
- Top2 (Topoisomerase 2)
- trem (trade embargo)
- vilya (vilya)
- vtd (verthandi)
- WRNexo (WRN exonuclease)
- Xpc (Xeroderma pigmentosum, complementation group C)

GO term: DNA recombination
Any process in which a new genotype is formed by reassortment of genes resulting in gene combinations different from those that were present in the parents. In eukaryotes genetic recombination can occur by chromosome assortment, intrachromosomal recombination, or nonreciprocal interchromosomal recombination. Interchromosomal recombination occurs by crossing over. In bacteria it may occur by genetic transformation, conjugation, transduction, or F-duction.
Identifier: GO:0006310
Parent terms: is a DNA metabolic process
Child terms with annotated genes: recombinational repair (70); DNA strand displacement (1); mitotic recombination (7); somatic cell DNA recombination (1); homologous recombination (37); DNA strand invasion (4); resolution of DNA recombination intermediates (1)
